# proteasome regulatory particle, base subcomplex

Organism: Aspergillus nidulans FGSC A4
Source: Gene Ontology annotations
Aspect: cellular component
Evidence codes: IBA biological aspect of ancestor; IEA electronic annotation

The subcomplex of the proteasome regulatory particle that directly associates with the proteasome core complex.

Genes annotated directly (2):
- ANIA_07579 (proteasome regulatory particle base subunit RPN10): part of, IBA
- ANIA_00557 (F-box and WD domain protein): part of, IBA

Genes annotated directly: part of, IBA; IEA (8):
ANIA_01700, ANIA_02213, ANIA_04236, ANIA_06988, ANIA_10020, rpt1, rpt3, rpt4

Identifier: GO:0008540
Parent terms: is a protein-containing complex; part of proteasome regulatory particle
